Organism: Homo sapiens
Source: Enrichr library HuBMAP ASCTplusB augmented 2022
Set type: marker genes of a cell type
Resource: https://hubmapconsortium.github.io/ccf-asct-reporter/

Genes (101):
- RP11-291O7.1
- RP11-286N22.8
- RP11-288K12.1
- RP11-286H14.4
- RP11-286H14.2
- RP11-294C11.10
- RP11-271C24.3
- RP11-289I10.2
- RP11-274B21.4
- RP11-288C17.1
- RP11-285A15.1
- RP11-272L13.4
- RP11-274J15.2
- RP11-285M22.2
- RP11-274E7.2
- RP11-291L22.9
- RP11-290L1.7
- RP11-291C6.1
- RP11-292K15.2
- RP11-286B5.1
- RP11-288G3.3
- SDC1 (syndecan 1)
- RP11-270L13.1
- RP11-288H12.3
- RP11-274B21.12
- RP11-290D2.5
- RP11-290L1.6
- RP11-281H11.2
- RP11-293K19.1
- RP11-274B21.5
- RP11-273P3.1
- RP11-290L1.4
- RP11-281B1.2
- RP11-294C11.1
- RP11-294C11.3
- RP11-289A15.1
- RP11-270B14.1
- RP11-28P17.3
- RP11-274B21.3
- RP11-284B18.3
- RP11-271K11.5
- RP11-282M16.1
- RP11-270F18.2
- RP11-289I10.3
- RP11-272G22.1
- RP11-272M24.2
- RP11-293F5.8
- RP11-28O3.1
- RP11-274E7.1
- RP11-289K10.1
- RP11-293D9.2
- RP11-288G3.4
- RP11-283C24.2
- RP11-288D15.1
- RP11-272P10.3
- RP11-270C12.3
- RP11-294C11.11
- RP11-290I21.2
- RP11-274E6.1
- RP11-274B18.3
- RP11-293A21.2
- RP11-281J9.1
- RP11-286H14.1
- RP11-287D1.3
- RP11-281O15.7
- RP11-284H12.1
- RP11-271K11.6
- RP11-293B20.2
- RP11-274B21.2
- RP11-271K11.1
- RP11-293I14.2
- RP11-281O15.5
- RP11-290P14.2
- RP11-270M14.1
- RP11-272G22.2
- RP11-291H24.1
- RP11-288C17.3
- RP11-288E14.2
- RP11-272G22.3
- RP11-287F9.1
- RP11-292B8.2
- RP11-272L13.2
- RP11-291L19.1
- RP11-284L19.1
- RP11-274B21.1
- RP11-290H9.2
- RP11-289E15.1
- RP11-28B23.1
- RP11-272J7.6
- RP11-282M24.1
- RP11-290O12.1
- RP11-292I17.1
- RP11-292K15.1
- RP11-293B7.1
- RP11-274B21.13
- RP11-290L7.3
- RP11-281O15.2
- RP11-293G6__B.8
- RP11-281P11.1
- RP11-287J9.1
- RP11-290L7.5

Gene list: Plasma cell - Large Intestine
